Set: Duchenne Muscular Dystrophy
Species: Homo sapiens
Database: Enrichr library GeDiPNet 2023
Set type: genes associated with a disease
Resource: http://gedipnet.bicnirrh.res.in/

Genes (14):
TGFB1, PTPN1, CCL2, POSTN, XYLT1, ADCY1, LTBP4, DOCK1, CD4, ADCY8, LINC02694, RGS6, DMD, SHKBP1
